Set: Kidney-L2-Ascending Thin Limb
Species: Homo sapiens
Database: Enrichr library Azimuth 2023
Set type: marker genes of a cell type
Resource: https://azimuth.hubmapconsortium.org/

Genes (9):
BICC1 BICDL1 CACNA2D3 COBLL1 LGR4 PATJ PAX8 PKHD1 PLCB1
